Phenotype: increased protein exchange at pericentric heterochromatin
Species: Schizosaccharomyces pombe
Database: PomBase single-locus phenotype annotations
Description: A cellular process phenotype observed in the vegetative growth phase of the life cycle in which the movement of a protein in cis and trans between heterochromatin domains occurs to a greater extent than normal in regions of pericentric heterochromatin.
Identifier: FYPO:0006360
Synonyms: increased protein exchange at centromeric heterochromatin; increased protein exchange at pericentric heterochromatin during vegetative growth; increased protein motility on centromeric heterochromatin
Parent terms: is a abnormal protein localization during vegetative growth; is a abnormal chromatin organization during vegetative growth; is a abnormal dynamic protein localization pattern
Child terms with annotated genes: increased histone exchange at pericentric heterochromatin (2)

Genes whose perturbation gives this phenotype (1):
- cid14 (TRAMP complex poly(A) polymerase subunit Cid14): cid14delta (deletion, transcript expression level) PMID:26438724

Further genes annotated to more specific terms (2):
- dcr1 (dicer)
- clr4 (histone lysine H3-K9 methyltransferase (Suv39) Clr4)
